Organism: Schizosaccharomyces pombe
Source: Gene Ontology annotations
Aspect: molecular function
Evidence codes: EXP inferred from experiment; IDA direct assay; IEA electronic annotation; IMP mutant phenotype

Genes annotated directly (2):
- scs22 (VAMP/synaptobrevin-associated protein family protein): enables, IDA PMID:23041194; IMP PMID:26877082; EXP PMID:39110593; IEA
- scs2 (VAP family protein): enables, IDA PMID:23041194; IMP PMID:26877082; EXP PMID:39110593; IEA

GO term: endoplasmic reticulum-plasma membrane adaptor activity
The binding activity of a molecule that brings together a plasma membrane with an endoplasmic reticulum membrane, via membrane lipid binding, to establish membrane contact sites and mediate exchange and communication.
Identifier: GO:0160214
Parent terms: is a membrane-membrane adaptor activity
